Set: GAIT complex
Species: Homo sapiens
Database: Enrichr library Jensen COMPARTMENTS
Set type: proteins located in a subcellular compartment
Resource: http://compartments.jensenlab.org/

Genes (499):
PRKN, HGS, CLP1, MCF2, CNBP, COL9A3, SEMA6D, SIL1, PPT1, PINK1, LHX4, EPM2A, NDUFS4, ATXN10, REEP1, NAPA, PRG4, PRELP, FGF18, NECTIN4, CSF1R, KIF5A, CAMTA1, MEG8, APOE,
RTN4, GTF2IRD2B, SHE, SP9, KIN, KLHL1, PTEN, PDZD4, WDFY2, PARK7, BMP2, HTRA1, AKR1C1, DSCR8, UBE3A, ANO5, UBA5, FARSA, NBL1, MMACHC, SPTBN2, TBP, TOR1A, KLK8, UNC79,
EXTL3, ZC4H2, TARDBP, XK, POMC, LCORL, SMIM1, NRN1, LINC00184, UFM1, NOTCH3, TP53, PRNP, ZNF536, LAX1, DAGLA, SPA17, GALNS, UBE2S, TRAPPC11, OC90, KLK3, APPL1, GABRB3, TH,
SLC25A15, ETV3, SRMS, SLC20A2, CRTAC1, MKX, NDRG1, POLD1, AGA, IFNG, B4GALNT2, RAI1, WBP11, MON1B, CACNG4, UNK, HYI, SDSL, AQP4, STX16-NPEPL1, DAB1, COL2A1, IRGC, ZNF592, MLX,
ACSM1, KIAA1217, DDC, SYP, C6orf15, EMP3, ECI1, SLC18A2, CST5, SYNCRIP, HSPG2, MFAP4, VSIR, AOC1, ACSM2A, NIPA1, CORO1A, AMIGO2, MSTN, HSA-MIR-574-3P, NDUFAF6, BRD4, NFASC, ELP1, NEFH,
NCAPG, ACAN, NALCN, BBS2, GPC6, EPRS1, GAD2, COLQ, GBA1, SNPH, RBFOX3, L2HGDH, PRKCG, ST3GAL2, MRPL37, UST, PTN, PYCR2, AFG3L2, FGF1, PRF1, LY86, TG, FBXW2, PDYN,
ADAMTS2, PMP22, TWIST1, VWA1, TNFRSF1B, KLHDC2, NKX2-1, DNAH14, ERICD, MBD5, EGR3, MRPL58, NRCAM, KCNC3, CBLIF, COMT, HOXD9, ALS2, ATP1A3, BEST3, NF2, PTER, FKBP3, PLA2G6, CLN3,
GZMM, GMPPA, VSTM2B, RTN2, F8, EPHA1, ARSA, GREM2, INS, PTCRA, ELOVL6, RPL34, ALKBH2, MON1A, ALB, IFT56, GCH1, PCDH19, FMOD, FZD2, BGLAP, NOTCH4, SAGE1, SIK1, FOS,
SNRPD1, PAEP, CAPN3, ZNF410, ADAMTS5, NUDT1, KAT8, PTH, GABBR2, GALC, TRD-GTC9, CD2AP, F2, VIM, AFP, ARMC9, COL10A1, BCO1, HGD, PANK1, CD79A, GTF2IRD2, KCNC1, GJC2, HEXA,
CPZ, WASHC5, GPSM2, RPL13A, L1CAM, SIX5, PTCHD3, TNF, IL1B, ZFYVE27, MUSTN1, MAOB, SPG11, CNTNAP2, ZMYM2, SLC6A3, ARID3B, SULT2A1, ASRGL1, NTF3, SELENON, POLR3B, SBF2, ATXN7, HOXD10,
MT-TK, ATL1, KANTR, APTX, CDKN1C, FZD3, PLP1, PPP2R2B, CAMP, CST3, THSD7A, MOG, ATP2B3, LRRTM1, CMAS, SUFU, ACHE, TTR, HTT, PSEN1, SMUG1, FUS, POLR3A, DMD, PLEKHG4,
SPAST, FA2H, SHOX2, FMR1, MEA1, CDK14, WDR81, CDK5, COL6A1, MAPT, AVP, MYOM2, FXN, GRID2, ATCAY, UROD, PTS, DPP6, FGF7, DAPK3, CD8A, TGDS, SERF1A, SNCA, MAPDA,
FUT3, PANK2, NCK2, SERF1B, SPG21, MLC1, LDB1, RHEX, C4BPB, USF1, GBE1, PACERR, MAS1L, CTXN3, NPC1, DYRK1A, GPR15, LRRK2, CD40LG, ATP8A2, MRPS22, VLDLR, GJB1, CARD16, GABBR1,
NEFM, LHX5, OLIG2, CACNG3, IER3IP1, PNMA2, DPYSL5, VTRNA2-1, UBE2K, IGLON5, MMD, ZNF77, SGCE, BCHE, TECPR2, GBX1, TOE1, CALB1, DRD2, ZNF451, TPP1, MPZ, TMTC1, GDNF, MIR4277,
TARS1, RNF170, AMPH, NETO2, RBM8A, EFNB3, ENO2, CACNA1A, TTBK2, RORB, LY96, ATXN1, EBF2, IL6, TAC1, CRP, CAPN15, HNRNPL, NGF, IFNB1, EIF2B5, SLC40A1, GDF6, SKAP2, COMP,
CHRNA2, HOXD12, LVRN, ANKFY1, GMPPB, DMRT3, RELN, ALDH5A1, MCF2L2, PNPLA6, ZFPM1, FOXH1, SACS, VOPP1, PDSS2, MFN2, NF1, ATXN3, APEX1, EYS, BDNF, TBXAS1, CILK1, CYP27A1, SETX,
HINT1, PAX7, OBP2A, UGCG, SAMHD1, NHS, CA8, TCERG1, SCN1A, PARS2, SACK1D, ATXN2, ANKH, DAGLB, SUGP1, IGF1, EPHA4, GAA, SCUBE2, CP, FERD3L, ITPR1, MAN2B1, ASPSCR1, HCK,
CD4, TKT, COL9A1, MMP23B, PITX2, GPX4, DHDDS, FGF23, BLTP1, MARCHF3, FGF14, NCBP1, B2M, PHF14, PIK3C2A, EFS, TCAP, SFMBT1, TRH, PI4K2A, VPS13A, HYLS1, GCSH, COQ8A, SHBG,
ATG4C, ACE, PURA, TKTL1, NOTCH1, MAS1, MCTS1, NPC2, RPL24, WDR45, NAA50, BCS1L, FBXO41, SYMPK, GLRA1, MMP13, GFAP, DMRT2, PDGFB, GLRB, MAG, UNC80, TEN1, DDHD1, EPC2,
DPYSL3, TMEM240, CBS, OGFR, CDKL5, MSLNL, TGM6, GRN, CCDC62, MECP2, MBP, NPAS3, SOD1, PAGE1, GABRG3, MTHFR, FBN1, AFMID, CYP2C18, I6L893, NHLRC1, LRCH1, TTPA, TPO
